eye morphogenesis (GO:0048592)
Rattus norvegicus, miEAA, GO Annotations indirect mature

microRNAs (1):
- rno-miR-29b-3p
